H3K9me3 Breast Myoepithelial Cells
Homo sapiens, Enrichr library Epigenomics Roadmap HM ChIP-seq

Set type: genes marked by a histone modification in a cell type, from ChIP-seq
Resource: http://www.roadmapepigenomics.org/

Genes (327):
ABCC12, ACOT9, ACTN2, ADCY7, AIFM1, ANPEP, ARHGAP39, ARHGAP6, ATF7IP2, ATP6AP1, ATP6AP2, B3GALT6, BAAT, BAIAP2L2, BIRC8, BOLL, BPIFA3, BRWD3, CCDC166, CCT8L1P, CCT8L2, CDC27, CDR1, CEACAM18, CETN2,
CHST7, CLCA3P, CLDN23, CNBD1, COL6A1, COX7B, CPXCR1, CST9, CST9L, CST9LP1, CSTF2, CUZD1, CYP17A1, DCAF12L1, DCAF12L2, DCAF4, DCAF4L1, DCAF4L2, DCAF8L1, DCAF8L2, DEFA5, DEFB124, DIO3OS, DLK1, DNAJB9,
DOCK11, DUSP21, DUSP22, EEF2, EIF4A2, ELOVL2, ERVFRD-1, ESX1, EVX2, FAIM, FAM47A, FAM47B, FAM47C, FAM47DP, FAM81B, FAM90A1, FAM90A10, FAM90A12, FAM90A13, FAM90A14, FAM90A15, FAM90A16, FAM90A17, FAM90A18, FAM90A19,
FAM90A20, FAM90A22, FAM90A23, FAM90A24, FAM90A26, FAM90A27P, FAM90A2P, FAM90A5, FAM90A7, FAM90A8, FAM90A9, FGF13, FOXD4, FOXD4L1, FOXD4L3, FOXD4L4, FOXD4L5, FOXD4L6, FRMD8, FRMD8P1, FSIP2, FTH1, FTMT, G6PD, GK2,
GNL3L, GPC4, GPR101, GPR157, GPR50, GPR6, GRIPAP1, HOXD10, HOXD3, HOXD4, HTR5A, IDH3G, IL1R2, IL1RAPL2, IRS4, ISL2, KDM3B, KLHDC9, KLK14, KRTAP12-2, KRTAP12-3, KRTAP7-1, LAIR1, LAIR2, LAS1L,
LHX8, LIN28B, LONRF3, LRG1, LRSAM1, LUC7L2, MAGEC2, MAMLD1, MAN2A1, MAOA, MAP7D2, MCTP2, MED12, MIR105-1, MIR105-2, MIR10B, MIR127, MIR145, MIR205, MIR218-2, MIR433, MOV10L1, MPP1, MS4A15, MSL3,
MSL3B, MUC16, MYF5, MYL10, NDUFA1, NEFM, NKAP, NKAPL, NKRF, NKX2-6, NLRP4, NMBR, NONO, NOS3, NSDHL, OGT, OLIG1, OPRM1, OR10A2, OR10A5, OR10H3, OR10H4, OR2AT4, OR4X2, OR52M1,
OR6C1, OR7D4, OR9A4, OTUD6A, OTX2, PABPC1, PABPC3, PAPOLB, PAX3, PAX9, PCDHA4, PCDHB15, PEG3, PHKA2, PIGA, PIK3R5, PNMA5, POM121L12, PORCN, POU3F4, PPEF1, PPIG, PQBP1, PRAF2, PRB1,
PRB2, PRB3, PRB4, PRDM7, PRDM9, PRH1, PRH2, PRICKLE3, PROKR2, PRR23A, PRR23B, PRR23C, PRSS38, RAB39A, RBM10, RBM3, RBMX, RDH16, RETN, RIMBP2, RLIM, RNF113A, RNF17, RPH3A, RPL12,
RPL39, RPS2, S100A7, S100A7A, S100A7P3, S100Z, SAT1, SATL1, SCGB1C1, SCGB1C2, SCIMP, SDF4, SEC13, SERPINA9, SH2D5, SIRPB1, SIRPG, SLC16A2, SLC25A14, SLC35A2, SLC35F3, SLC6A5, SLITRK3, SNHG9, SNORA64,
SNORD61, SNX16, SOD2, SPACA1, SPACA7, SPAG6, SRPX, SSR4, STX6, SUN5, SYCP1, SYCP2L, SYN1, SYNGAP1, TAB3, TAF1, TAF1L, TAS2R19, TAS2R20, TAS2R30, TAS2R31, TAS2R33, TAS2R36, TAS2R43, TAS2R45,
TAS2R46, TAS2R50, TBC1D25, TBX20, TC2N, TCF21, TCL1B, TIMM17B, TKTL1, TM4SF19, TMED1, TMEM47, TPTE, TPTE2, TRAPPC12, TRIM59, TRIM60, TRIML2, TRMT2B, TSIX, TYR, UPRT, URI1, USP39, VAMP7,
VPS37B, XCR1, XIAP, YES1, YIPF6, YY2, ZAR1, ZCCHC12, ZCCHC18, ZFP42, ZIC3, ZNF117, ZNF280B, ZNF280D, ZNF449, ZNF490, ZNF569, ZNF595, ZNF708, ZNF716, ZNF718, ZNF726, ZNF728, ZNF729, ZNF732,
ZNF90, ZPBP2
